Organism: Homo sapiens
Source: miEAA, miRTarBase mature

microRNAs (7):
hsa-miR-204-5p, hsa-miR-211-5p, hsa-miR-4755-5p, hsa-miR-5006-3p, hsa-miR-5088-3p, hsa-miR-623, hsa-miR-642b-5p

microRNA set: LY6G6F
